# transcription factor TFIIH core complex

Organism: Drosophila melanogaster
Source: Gene Ontology annotations
Aspect: cellular component
Evidence codes: IBA biological aspect of ancestor; IDA direct assay; IEA electronic annotation; IPI physical interaction; ISS sequence or structural similarity

The 7 subunit core of TFIIH that is a part of either the general transcription factor holo-TFIIH or the nucleotide-excision repair factor 3 complex. In S. cerevisiae/humans the complex is composed of: Ssl2/XPB, Tfb1/p62, Tfb2/p52, Ssl1/p44, Tfb4/p34, Tfb5/p8 and Rad3/XPD.

Genes annotated directly (6):
- mrn (marionette): part of, IPI with Xpd PMID:17339330; IEA; IBA; ISS PMID:10908585
- Ssl1 (Suppressor of stem-loop mutation): part of, IEA; ISS PMID:10908585
- Tfb1 (Transcription factor B1): part of, IEA; IBA; ISS PMID:12509240
- Tfb4 (Transcription factor B4): part of, IEA; IBA; ISS PMID:10908585
- Tfb5 (Transcription factor B5): part of, IDA PMID:19008953; IEA; IBA
- Xpd (Xeroderma pigmentosum D): part of, IDA PMID:19008953; ISS PMID:10198066

Identifier: GO:0000439
Synonyms: core TFIIH complex; SSL2-core TFIIH complex
Parent terms: is a RNA polymerase II transcription regulator complex
Child terms with annotated genes: core TFIIH complex portion of holo TFIIH complex (1)
